Set: Signaling by EGFR in Cancer
Species: Homo sapiens
Database: Harmonizome dataset Reactome Pathways 2014
Link: http://www.reactome.org/PathwayBrowser/#/R-HSA-1643713
Set type: pathway

Genes (181):
ADAM10 ADAM12 ADAM17 ADCY1 ADCY2 ADCY3 ADCY4 ADCY5 ADCY6 ADCY7 ADCY8 ADCY9 AGO1 AGO2 AGO3 AGO4 AKT1 AKT1S1 AKT2 AKT3 AP2A1 AP2A2 AP2B1 AP2M1 AP2S1
ARHGEF7 BAD BTC CALM1 CAMK4 CASP9 CBL CD19 CD28 CD80 CD86 CDC37 CDC42 CDK1 CDKN1A CDKN1B CHUK CLTA CREB1 CSK EGF EGFR EPN1 EPS15 EPS15L1
ERBB2 ERBB3 ERBB4 EREG FGF1 FGF10 FGF16 FGF17 FGF18 FGF19 FGF2 FGF20 FGF22 FGF23 FGF3 FGF4 FGF5 FGF6 FGF7 FGF8 FGF9 FGFR1 FGFR2 FGFR3 FGFR4
FOXO1 FOXO3 FOXO4 FRS2 FYN GAB1 GRB2 GRK2 GSK3A GSK3B HBEGF HGS HRAS HSP90AA1 IL6 IL6R IL6ST IRS1 IRS2 ITPR1 ITPR2 ITPR3 JAK1 JAK2 KIT
KITLG KL KLB KRAS LCK LRIG1 MAP2K1 MAP2K2 MAPK1 MAPK3 MAPKAP1 MDM2 MIR26A1 MIR26A2 MLST8 MOV10 MTOR NR4A1 NRAS NRG1 NRG2 NRG3 NRG4 PAG1 PDE1A
PDE1B PDE1C PDGFA PDGFB PDGFRA PDGFRB PDPK1 PHLPP1 PHLPP2 PIK3CA PIK3CB PIK3CD PIK3R1 PIK3R2 PIK3R3 PLCG1 PRKACA PRKACB PRKACG PRKAR1A PRKAR1B PRKAR2A PRKAR2B PRKCA PRKCD
PRKCE PRKCG PTEN PTPN11 PXN RAF1 RICTOR RPS27A RPS6KB2 SH3GL2 SH3KBP1 SHC1 SOS1 SPRY1 SPRY2 SRC STAM STAM2 THEM4 TNRC6A TNRC6B TNRC6C TRAT1 TRIB3 TSC2
TYK2 UBA52 UBB UBC VAV1 YWHAB
